Compound: CHEMBL64000
Species: Homo sapiens
Database: DSigDB
Evidence: Therapeutic Target Database

Inhibitor (5):
CHRM1, CHRM2, CHRM3, CHRM4, CHRM5
